# TG(18:2(9Z,12Z)/18:4(6Z,9Z,12Z,15Z)/20:4(5Z,8Z,11Z,14Z))

Organism: Homo sapiens
Source: Harmonizome dataset HMDB Metabolites of Enzymes
Set type: metabolite
Association: protein-metabolite associations by manual literature curation
Measurement: association by literature curation

Genes (34):
- APOA1 (apolipoprotein A1)
- APOA4 (apolipoprotein A4)
- APOA5 (apolipoprotein A5)
- APOB (apolipoprotein B)
- APOC3 (apolipoprotein C3)
- APOE (apolipoprotein E)
- CD36 (CD36 molecule (CD36 blood group))
- CEL (carboxyl ester lipase)
- CES1 (carboxylesterase 1)
- CETP (cholesteryl ester transfer protein)
- CPT1A (carnitine palmitoyltransferase 1A)
- CPT1B (carnitine palmitoyltransferase 1B)
- CPT2 (carnitine palmitoyltransferase 2)
- DGAT1 (diacylglycerol O-acyltransferase 1)
- DGAT2 (diacylglycerol O-acyltransferase 2)
- LIPA (lipase A, lysosomal acid type)
- LIPC (lipase C, hepatic type)
- LIPE (lipase E, hormone sensitive type)
- LIPF (lipase F, gastric type)
- LIPG (lipase G, endothelial type)
- LPL (lipoprotein lipase)
- MGLL (monoglyceride lipase)
- MOGAT1 (monoacylglycerol O-acyltransferase 1)
- MOGAT2 (monoacylglycerol O-acyltransferase 2)
- MOGAT3 (monoacylglycerol O-acyltransferase 3)
- MTTP (microsomal triglyceride transfer protein)
- P4HB (prolyl 4-hydroxylase subunit beta)
- PLB1 (phospholipase B1)
- PNLIP (pancreatic lipase)
- PNLIPRP1 (pancreatic lipase related protein 1)
- PNLIPRP2 (pancreatic lipase related protein 2 (gene/pseudogene))
- PNPLA3 (patatin like domain 3, 1-acylglycerol-3-phosphate O-acyltransferase)
- PNPLA4 (patatin like domain 4, phospholipase and triacylglycerol lipase)
- SLC27A1 (solute carrier family 27 member 1)

Link: http://www.hmdb.ca/metabolites/HMDB52760
